Organism: Drosophila melanogaster
Source: Alliance of Genome Resources disease annotations
Evidence codes: IEA electronic annotation

Associated genes (1):
- CG8814 (uncharacterized protein): implicated via orthology, IEA based on ACBD5 (Hsa), Acbd5 (Mmu)

Disease: retinal dystrophy with leukodystrophy
A peroxisomal disease that is characterized by a peroxisomal enzyme deficiency caused by impaired very long chain fatty acid (VLCFA) metabolism and that has material basis in homozygous mutation in the ACBD5 gene on chromosome 10p12.
Identifier: DOID:0080946
Synonyms: ACBD5 deficiency; RDLKD
Parent terms: is a autosomal recessive disease; is a leukodystrophy; is a retinal disease; is a peroxisomal disease
